Organism: Caenorhabditis elegans
Source: Alliance of Genome Resources curated wild-type expression

Genes expressed here (3):
- egl-18 (Putative transcription factor egl-18): (Nematoda Life Stage, in situ reporter) PMID:11532911
- elt-6 (Transcription factor elt-6): (Nematoda Life Stage, in situ reporter) PMID:11532911
- hlh-4 (Helix-loop-helix protein 4): (bean embryo Ce, in situ reporter) PMID:29672507

Structure: ABalppppaav
embryonic cell
Identifier: WBbt:0006303
Parent terms: is a apoptotic cell; is a embryonic cell
